GNAQ
Homo sapiens, Harmonizome dataset Pathway Commons Protein-Protein Interactions

guanine nucleotide binding protein (G protein), q polypeptide. This locus encodes a guanine nucleotide-binding protein. The encoded protein, an alpha subunit in the Gq class, couples a seven-transmembrane domain receptor to activation of phospolipase C-beta. Mutations at this locus have been associated with problems in platelet activation and aggregation. A related pseudogene exists on chromosome 2.[provided by RefSeq, Nov 2010] (NCBI Entrez Gene Database, 2776)

Link: http://www.ncbi.nlm.nih.gov/gene/2776
Set type: interacting protein
Association: protein-protein associations from low-throughput or high-throughput protein-protein interaction data
Measurement: association by data aggregation

Genes (612):
GNAS CRHR1 SIGMAR1 SCAMP2 SNX2 PLA2G4A DCTN2 RAB5B ITPK1 MYOF KLC1 RAB2A NKIRAS2 CXCR5 WNT2 PLEKHA1 SNX4 EPHB2 RGS7 SEPTIN2 PDS5B PTPN6 RAB7A ATP6V1H GNAO1
GRK3 NIBAN2 ATP6V1E1 RGS12 ILK OSBPL11 ITPR1 SNX15 AKAP13 TAOK3 MTOR MOSPD2 PPP1CA DOCK5 STARD7 COPZ1 RAB1A HGS RAB18 ERLIN2 WDFY3 PRKAG1 STAT3 GDI2 GNA12
ZW10 PDS5A KHDRBS1 WNT8A ARHGAP18 WASHC4 TJP2 ABI1 SEC31A ROCK1 SNAPIN ARFRP1 WNT2B SNX5 LPAR3 PTGIR PLEK2 SKP1 MAP2K3 TUBGCP2 FLOT2 TBC1D9B TBC1D1 STX12 MAP2K2
LPAR2 MAPK1 SELENBP1 SMC3 PRKAA1 CUX1 FGD4 HTR6 GNAI2 PITPNA CHMP6 HIP1R OSBP CDK1 EPB41L2 IST1 ARHGAP17 DGKQ PSD RGS4 ESR2 CDK19 DYNLL1 FZD8 TAGLN2
CDK11A GOPC HAX1 WNT7A ABCC1 STK38 PLCB1 TAP2 KLC2 YIF1A GOLIM4 PPP2R2A SEPTIN8 GSK3B GNAI1 SEC61B RPS6KA3 VAPB WNT10A GALR2 SNX8 PRKDC FGD3 RHOT2 VPS29
RAB35 WNT4 STEAP3 GRK6 ABR ARR3 P2RY13 WNT1 TAOK1 PLCB4 PIK3R1 TNK1 CAB39 RGS2 ARL6IP1 SNTB2 S1PR3 NAGLU CDK5 SNAP29 IRF9 ANXA6 FFAR1 BLOC1S2 SNX14
PHLDA2 EXOC4 FZD6 RGS6 GM2A RINT1 RIC8B RHOF SEPTIN7 GRM4 CDC42SE2 ATP6V1B2 RPS6KA5 SCFD2 RAP1A GOLPH3 SCYL1 PLCD1 EHD4 VPS16 AP3M1 OSBPL8 PLIN3 RUFY1 FLII
ANKFY1 WASHC5 PACSIN2 ARHGAP8 ZWILCH TTI1 RALB GOLPH3L RGS14 MYO6 CPLX1 MAPK8 CTSA GBF1 TRAPPC3 DYNC1LI2 NCAPG VRK1 VPS35 PICK1 VTA1 SHD SH3GL2 SH2D3A EXOC3
CKAP5 ARF6 VPS45 LRBA RRAS GOSR2 WNT8B ARHGEF10L NUDC MRGPRX1 NRAS ERGIC1 COPB2 RMND1 SMC1A UNC93B1 FFAR2 DOP1B GNAI3 TLN1 WNT7B MOB1B SH3GLB2 ERBB3 AGK
RPS6KA1 ACAP2 EHD1 PGAM5 RABL2A IQSEC1 RAC1 RGS3 SNX27 TBC1D10B DTNBP1 WDR36 RIC8A SEC61G RGS17 TNFAIP8 VPS52 RGS5 RGS18 PTPN1 UBC PPM1B GRK4 CYTH1 BDKRB1
GOLGA7 VAMP8 NHERF1 AGTR1 MAP1S PTPN9 HOOK2 TAP1 KNTC1 RPS6KA4 ATP6V1C2 STXBP2 MVB12A ROCK2 SNAP25 ATP6V1A VPS37B EPB41L5 EDNRB LRP5 CLPB DIAPH1 PMF1 NEK9 WNT9A
USE1 PTP4A1 VIPR1 TTC1 RAB25 SNX6 AP2B1 VAPA HIP1 GOLT1B STX5 ARL15 CDC42BPB SCARB2 NSF EGFR DNM1L ADRM1 ZFPL1 OSBPL3 RGS21 GNA11 MAPKAPK2 CSNK2A2 NEDD1
GRTP1 LEMD3 EXOC2 VPS26A GRK2 KIF5B RAB5A PDZD8 SCAMP1 TBC1D4 DYNLRB1 PLCG1 ARL2 ERGIC2 TTC19 PSAP RGS11 CDC42BPG STAT5B VPS18 DOCK1 TBXA2R ARL5A NAPG GADD45GIP1
KLC4 SFT2D2 ARRB2 GNA13 PARP2 PPP2R1B FZD4 LAMP1 STXBP3 SMAD4 LIN7C GRM7 STX18 RRAS2 XPO4 SEL1L TRAPPC4 RGS16 ATP6V0C BIN1 ADRA1B TSHR HTR2A STAT1 USP9X
FZD3 ECSIT SYK ARL8B DYNC1LI1 SH3GLB1 CISD2 GRM2 SDF4 TXLNA SPC25 KDR VAC14 LAMTOR3 RANBP1 SMC4 FZD9 TSG101 STAT5A TM9SF1 AP3B1 PIK3CA MAPK13 ARFGEF2 RAB43
LSG1 RAP1GDS1 BLOC1S4 EDNRA WLS CHRM3 FERMT1 ARHGEF26 MAPK3 VPS33B COG3 WNT3 PPT1 ELMO3 RSU1 PRKAB1 JAK1 RB1 CHP1 ARHGAP1 CCR5 CYTH3 NT5C3A BCAP31 RGS9
BNIP1 RHOG PLCB3 WNT11 PRKAR2A MAP2K4 GPRC5A ATR STAM GNB3 BLOC1S1 SNAP23 ATP6V1D ARFGEF1 RHEB VASP TBC1D17 F2R RGS8 XPOT VPS36 GRK5 EXOC5 SLC30A9 VPS51
AP3S1 WNT9B SEC22B SH3BP1 PLCZ1 PLEKHF2 TRAPPC5 STX17 ESR1 MAD2L1 XPO7 SCAMP4 STK39 LUM PHLDA3 SNX13 VPS25 ANXA9 FIG4 LYN WNT5A VPS33A EXOC1 RAP2B FZD7
GBA1 FZD2 GAPVD1 GTPBP1 RGS1 DYNC1I2 MAPK14 EXOC8 SEPTIN10 FZD10 RAB8A VAMP3 VAMP1 RAB3GAP2 PCTP NF2 VPS28 COPE ATP4A YKT6 ARHGEF1 ERBIN NAAA EXOC7 HAUS3
STOML2 REPS1 SEPTIN11 FNBP1L TUB RAB20 NEK6 SEC61A1 PSEN1 WNT6 PRKACA CLCN7 RAB9A CLASP2 CDC23 PIK3R4 TMED1 PLCG2 ARAP3 PITPNM1 ARCN1 STX7 HTR2C CHEK1 SNX7
CASK TELO2 SGK3 STX3 SNX3 RAB21 SNF8 HAUS1 HLA-B SEPTIN9 SNX9 WNT3A SNX17 CIB1 AP2M1 F2RL3 S1PR2 RGS13 MON2 PTK2 LRP6 KIF11 LAMP2 VPS39 ADHFE1
EXPH5 STAT6 LANCL1 SNX1 NCSTN RGS19 AP2A2 SACM1L ARRB1 WNT10B TGFBRAP1 COG4 NF1 EDN2 VAMP2 STX4 SNX12 RHOA TSC1 NAPA RGS10 GOSR1 ACSF2 OXSR1 NEU1
ANAPC7 HTR2B MVP BAIAP2 CSNK1D ITPR3 SMAD2 PDCD4 PRKCD AP3D1 RALA CDC42 FZD1 GRK7 COPB1 CALM1 RAB1B HTT URGCP DUSP3 ARHGEF2 BTK GALC PCYOX1 PLCE1
TRIM28 SCAMP3 USO1 ATG3 TBC1D15 MCM2 AP1S1 COG5 APPL2 EDN1 CLTA CYTH2 CLN5 PTK2B WASH2P RANGAP1 EXOC6 RIN1 SYNJ2BP ITPR2 WDFY1 WNT16 AP2A1 ARAF PLCB2
VPS11 RBX1 CDIPT FZD5 RARA HOOK1 CALR RAB13 RHOT1 WNT5B TRPC6 PLCD4
